Transcription factor: ZNF585A (zinc finger protein 585A)
Species: Homo sapiens
Database: ChEA3 tissue library, pancreas
Content: genes co-expressed with the factor in samples of this tissue

Co-expressed genes (300):
CRYBB2P1, XKR4, MGAT4C, FAM47E, GSTO2, SSBP2, ZNF19, C12orf76, INO80C, HELB, OLA1P3, SAG, KLHL33, B4GALNT2, MCF2L2, TOGARAM2, PPP5D1P, SLC27A5, HYKK, ATXN3, CTCFL, CCDC30, CFAP92, RP11-124L9.2, POLR1HASP,
C4orf36, ZNF788P, KCNB1, RP11-307A17.2, KIF6, DNAAF4, RPL23AP82, ZNF470, HLA-DQA1, TEX9, KCNV1, UNC80, DDHD1, DCDC1, CSPG4P12, ACSM2B, UTS2B, ZNF670-ZNF695, ZBTB8B, LINC00680, STK33, ACSM2A, ZNF891, CA5A, OPHN1,
RP11-455G16.1, GLIPR1L2, ZKSCAN3, ABCC9, RP11-153I24.5, RP5-1000K24.2, AKR1B15, ABCA9, FAM221A, KATNAL2, ANKRD20A19P, ZNF519, WDPCP, MAS1, CYP4A11, AL023806.1, HTRA4, GALR1, MUC7, PRDM7, RP11-452D2.2, ZC3H11D, KLRD1, PCDHA4, MTO1,
APOL4, PARP15, C5orf63, MYO15A, CYB5R5, EFCAB12, CYB5R4, CCDC125, SHISA9, CDKL5, SLC2A5, ZNF562, TIGD1, FPGT-TNNI3K, SFTPB, RP5-1063M23.3, ADCY2, RP11-74M13.4, TPH2, CLN5, MOBP, ZNF200, OPRM1, KIR3DX1, C2CD3,
ELOC, OR7E94P, DRC8, GNRHR2, RP11-153M7.3, CCDC122, ZNF382, SHC4, PLEKHD1, DNM1P51, RGR, TRMT9B, RPS6KA5, PATE4, AGBL1, NPAP1, RP11-169L17.3, HNRNPA1P54, IGFL4, ZNF445, PTCHD1, CHP2, AP4S1, CYP4F8, SCIN,
NEGR1, CACNB4, SLC24A4, ZNF793, SIGLEC8, RYR3, L2HGDH, CNKSR3, ZNF506, RP11-646I6.3, FGF13, ERVW-1, PINLYP, KYNU, KIAA2012, MTRFR, NTRK3, RNFT2, RP11-9J18.1, PDE6A, PXMP4, ABCA6, POTEI, AC008072.1, CFAP69,
CMSS1, FTO, CEP43, CECR7, ZNF426, DYNAP, HLA-L, CCDC127, MAGI2, ACBD7, KCTD19, CPN2, RBFOX3, ALG11, SLC14A2, TTC34, GRIN2B, GSTM2, CYSLTR1, ORC6, SPMIP8, TTC7B, ZNF493, CORIN, EPS15P1,
ASB3, POU2AF1, GOLGA8R, SMAD2, VNN3P, LPO, LINC02898, GRM6, GYG2P1, TMC2, KLF8, PCDHGA6, GADL1, GOLGA6L22, FAM241A, ANKLE1, CDH8, SYNPO2L, ST8SIA5, RP11-111M22.2, ZNF527, RDH16, C12orf60, FSIP2, PSPN,
SLCO1A2, C4BPB, HERC2P8, KIN, PPIP5K2, ARHGAP22, EYS, GOSR1, TMEM192, RP11-402K9.1, SRARP, CSMD1, RP11-216M21.1, LECT2, CAPS2, STARD9, KCNG4, AC008132.13, BCAS4, CNGB1, OR2A9P, CACNA1A, AGO3, SULT1C5P, ARHGAP28,
WTIP, ZNF585B, TCF23, IRAK1BP1, NOS2P3, DNAH11, RP11-586D19.1, RP11-10O17.1, CCDC27, GLB1L3, HERC2P5, FYB2, GRAMD4P3, TCEANC2, FAM182B, SEPTIN7P2, WHAMMP2, ASB4, ARL17A, ACOT11, RP11-12A20.7, ANKRD20A3P, MRPS5, GTF2IP7, SLC22A25,
STAC2, ZNF26, ADH4, PUS7L, PDE12, ABCD1P2, OR11A1, SIAH3, PDZD9, RP11-726G1.1, IGHVII-30-43, CA5B, SMG1P7, NPFFR1, CFAP74, KRT42P, COL28A1, GOLGA2P5, RP11-104H15.12, SPATA31A7, MED9, BX004987.1, AGBL4, ACSM5P1, ORC4,
CFAP251, FBXO48, MPP4, RBM28, SUCLG2P4, SPATA31E2P, USP17L2, RP11-157L3.11, CYP1A2, TSPAN10, RP11-12A20.6, SLC1A6, TVP23A, ZSCAN5A, LCLAT1, PXYLP1, TCTN1, CT476828.21, CT476828.5, ZNF429, OR9G3P, FAM90A2P, AC004813.1, ALOX12P2, DMRTC2
